Organism: Homo sapiens
Source: Harmonizome dataset HMDB Metabolites of Enzymes
Set type: metabolite
Association: protein-metabolite associations by manual literature curation
Measurement: association by literature curation

Genes (34):
SLC27A1, DGAT2, APOA1, LIPG, MTTP, MOGAT1, APOE, LIPF, MOGAT2, PNPLA4, LPL, PNLIP, PNLIPRP2, APOA5, LIPC, P4HB, APOB, APOA4, CES1, LIPE, CPT1A, CPT1B, DGAT1, CEL, MOGAT3,
PNPLA3, LIPA, MGLL, CD36, APOC3, CPT2, PLB1, PNLIPRP1, CETP

Gene list: TG(20:3(5Z,8Z,11Z)/22:2(13Z,16Z)/18:4(6Z,9Z,12Z,15Z))
Link: http://www.hmdb.ca/metabolites/HMDB51241
